Organism: Homo sapiens
Source: miEAA, GO Annotations indirect mature

microRNAs (145):
hsa-miR-1-3p, hsa-miR-106a-5p, hsa-miR-106b-5p, hsa-miR-1180-5p, hsa-miR-1185-5p, hsa-miR-1200, hsa-miR-1226-3p, hsa-miR-125a-3p, hsa-miR-1262, hsa-miR-1269a, hsa-miR-1269b, hsa-miR-1292-3p, hsa-miR-1294, hsa-miR-1305, hsa-miR-1306-5p, hsa-miR-140-3p, hsa-miR-16-5p, hsa-miR-17-5p, hsa-miR-190a-3p, hsa-miR-190a-5p, hsa-miR-190b-5p, hsa-miR-192-5p, hsa-miR-1976, hsa-miR-20a-3p, hsa-miR-20a-5p,
hsa-miR-20b-5p, hsa-miR-211-5p, hsa-miR-215-5p, hsa-miR-218-5p, hsa-miR-26b-5p, hsa-miR-302a-3p, hsa-miR-302b-3p, hsa-miR-302c-3p, hsa-miR-302d-3p, hsa-miR-302e, hsa-miR-3065-3p, hsa-miR-3074-3p, hsa-miR-30a-5p, hsa-miR-3127-3p, hsa-miR-3130-3p, hsa-miR-3156-5p, hsa-miR-3201, hsa-miR-335-3p, hsa-miR-335-5p, hsa-miR-3613-3p, hsa-miR-3621, hsa-miR-3649, hsa-miR-3679-5p, hsa-miR-370-3p, hsa-miR-372-3p,
hsa-miR-373-3p, hsa-miR-374c-5p, hsa-miR-375-3p, hsa-miR-378a-5p, hsa-miR-3934-5p, hsa-miR-421, hsa-miR-4256, hsa-miR-4279, hsa-miR-4307, hsa-miR-4316, hsa-miR-432-5p, hsa-miR-4324, hsa-miR-4433a-3p, hsa-miR-4433b-3p, hsa-miR-4436a, hsa-miR-4446-5p, hsa-miR-4454, hsa-miR-4524a-3p, hsa-miR-4524b-3p, hsa-miR-4529-3p, hsa-miR-4652-3p, hsa-miR-4677-3p, hsa-miR-4679, hsa-miR-4700-3p, hsa-miR-4701-3p,
hsa-miR-4722-3p, hsa-miR-4731-5p, hsa-miR-4742-3p, hsa-miR-4743-3p, hsa-miR-4750-3p, hsa-miR-4791, hsa-miR-4793-3p, hsa-miR-4796-3p, hsa-miR-497-5p, hsa-miR-5000-3p, hsa-miR-5009-5p, hsa-miR-5011-5p, hsa-miR-505-3p, hsa-miR-506-5p, hsa-miR-5089-5p, hsa-miR-512-3p, hsa-miR-5193, hsa-miR-519d-3p, hsa-miR-520a-3p, hsa-miR-520b-3p, hsa-miR-520c-3p, hsa-miR-520d-3p, hsa-miR-520e-3p, hsa-miR-526b-3p, hsa-miR-544b,
hsa-miR-552-3p, hsa-miR-5589-5p, hsa-miR-5702, hsa-miR-587, hsa-miR-6072, hsa-miR-6075, hsa-miR-619-3p, hsa-miR-619-5p, hsa-miR-630, hsa-miR-634, hsa-miR-640, hsa-miR-6504-3p, hsa-miR-6506-5p, hsa-miR-655-3p, hsa-miR-660-3p, hsa-miR-6715a-3p, hsa-miR-6715b-3p, hsa-miR-6727-3p, hsa-miR-6736-5p, hsa-miR-6742-3p, hsa-miR-6747-3p, hsa-miR-6756-3p, hsa-miR-6776-5p, hsa-miR-6790-3p, hsa-miR-6791-3p,
hsa-miR-6807-5p, hsa-miR-6821-3p, hsa-miR-6826-3p, hsa-miR-6829-3p, hsa-miR-6832-3p, hsa-miR-6832-5p, hsa-miR-6849-3p, hsa-miR-6869-5p, hsa-miR-6884-3p, hsa-miR-6891-3p, hsa-miR-6893-3p, hsa-miR-7114-3p, hsa-miR-7151-3p, hsa-miR-7159-5p, hsa-miR-764, hsa-miR-7848-3p, hsa-miR-7851-3p, hsa-miR-8058, hsa-miR-892c-5p, hsa-miR-93-5p

microRNA set: calcium-activated potassium channel activity (GO:0015269)
